# lipoxin biosynthetic process

Organism: Rattus norvegicus
Source: Gene Ontology annotations
Aspect: biological process
Evidence codes: IEA electronic annotation; ISO sequence orthology; ISS sequence or structural similarity

The chemical reactions and pathways resulting in the formation of a lipoxin. A lipoxin is a non-classic eicosanoid and signaling molecule that has four conjugated double bonds and is derived from arachidonic acid.

Genes annotated directly (3):
- Alox15 (arachidonate 15-lipoxygenase): involved in, ISO
- Alox5 (arachidonate 5-lipoxygenase): involved in, ISS; ISO
- Hpgd (15-hydroxyprostaglandin dehydrogenase): involved in, IEA; ISO

Further genes annotated to more specific terms (2):
Alox12 Alox15b

Identifier: GO:2001301
Synonyms: lipoxin anabolism; lipoxin biosynthesis; lipoxin formation; lipoxin synthesis
Parent terms: is a fatty acid derivative biosynthetic process
Child terms with annotated genes: lipoxin A4 biosynthetic process (3); lipoxin B4 biosynthetic process (1)
